glucose-6-phosphatase activity
Homo sapiens, Gene Ontology annotations

Catalysis of the reaction: D-glucopyranose 6-phosphate + H2O = D-glucose + phosphate. D-glucopyranose is also known as D-glucose 6-phosphate.

Identifier: GO:0004346
Parent terms: is a sugar-terminal-phosphatase activity
Aspect: molecular function
Evidence codes: EXP inferred from experiment; IBA biological aspect of ancestor; IDA direct assay; IEA electronic annotation; IMP mutant phenotype; TAS traceable author statement

Genes annotated directly (4):
- G6PC1 (glucose-6-phosphatase catalytic subunit 1): enables, IDA PMID:10318794; EXP PMID:10960498; EXP PMID:12093795; EXP PMID:15542400; 7 more
- G6PC2 (glucose-6-phosphatase catalytic subunit 2): enables, EXP PMID:14722102; IEA; IBA
- G6PC3 (glucose-6-phosphatase catalytic subunit 3): enables, EXP PMID:14718531; IMP PMID:25492228; TAS; IEA; 1 more
- IMPA1 (inositol monophosphatase 1): enables, EXP PMID:17068342; EXP PMID:8718889; IEA
